Gene group: Membrane associated ring-CH-type fingers (MARCHF)
Species: Homo sapiens
Database: HGNC gene groups
Description: References: PMID:31404274.
Identifier: HGNC group 60

Members (11):
- MARCHF1 (membrane associated ring-CH-type finger 1)
- MARCHF10 (membrane associated ring-CH-type finger 10)
- MARCHF11 (membrane associated ring-CH-type finger 11)
- MARCHF2 (membrane associated ring-CH-type finger 2)
- MARCHF3 (membrane associated ring-CH-type finger 3)
- MARCHF4 (membrane associated ring-CH-type finger 4)
- MARCHF5 (membrane associated ring-CH-type finger 5)
- MARCHF6 (membrane associated ring-CH-type finger 6)
- MARCHF7 (membrane associated ring-CH-type finger 7)
- MARCHF8 (membrane associated ring-CH-type finger 8)
- MARCHF9 (membrane associated ring-CH-type finger 9)
